BUD23 (Saccharomyces cerevisiae): relations recorded in curated interaction databases

BUD23 interacts with CCR4 (BioGRID) [PMID 29158339]; LTV1 (BioGRID) [PMID 23604635]; NOB1 (BioGRID) [PMID 23604635]; NOP14 (BioGRID) [PMID 23604635]; SLF1 (BioGRID) [PMID 22271760].